# eosinophil differentiation

Organism: Bos taurus
Source: Gene Ontology annotations
Aspect: biological process
Evidence codes: IEA electronic annotation

The process in which a relatively unspecialized myeloid precursor cell acquires the specializes features of an eosinophil.

Genes annotated directly (2):
- LYN (LYN proto-oncogene, Src family tyrosine kinase): involved in, IEA
- GATA1 (GATA binding protein 1): involved in, IEA

Further genes annotated to more specific terms (1):
GATA2

Identifier: GO:0030222
Synonyms: eosinophil cell differentiation
Parent terms: is a granulocyte differentiation; is a cell development
Child terms with annotated genes: eosinophil fate commitment (2)
